Organism: Homo sapiens
Source: Harmonizome dataset COMPARTMENTS Curated Protein Localization Evidence Scores
Set type: cellular component
Association: protein-cellular component associations by integrating evidence from manual literature curation
Measurement: association by literature curation

Genes (10):
DCP2, EIF4E, DICER1, LIMD1, DDX6, TARBP2, AGO2, AGO3, AGO4, SND1

Gene list: rnai effector complex
Any protein complex that mediates the effects of small interfering RNAs on gene expression. Most known examples contain one or more members of the Argonaute family of proteins. (Gene Ontology, GO_0031332)
